Organism: Rattus norvegicus
Source: Gene Ontology annotations
Aspect: biological process
Evidence codes: IBA biological aspect of ancestor; IEA electronic annotation; ISO sequence orthology; ISS sequence or structural similarity

Genes annotated directly (3):
- Mpc1 (mitochondrial pyruvate carrier 1): acts upstream of or within, ISO | involved in, IEA; ISS; IBA; ISO
- Mpc1l (mitochondrial pyruvate carrier 1-like): involved in, IEA; ISO
- Mpc2 (mitochondrial pyruvate carrier 2): acts upstream of or within, ISO | involved in, IEA; ISS; IBA; ISO

GO term: pyruvate import into mitochondria
The process in which pyruvate is transported from the cytosol into the mitochondrial matrix.
Identifier: GO:0006850
Parent terms: is a import into the mitochondrion; is a pyruvate transmembrane transport
